Organism: Homo sapiens
Source: Probes & Drugs

Targets (8):
- HTR1A (5-hydroxytryptamine receptor 1A): agonist
- HTR1B (5-hydroxytryptamine receptor 1B): binding agent
- HTR1E (5-hydroxytryptamine receptor 1E): binding agent
- HTR1F (5-hydroxytryptamine receptor 1F): binding agent
- HTR2A (5-hydroxytryptamine receptor 2A): antagonist
- HTR2B (5-hydroxytryptamine receptor 2B): antagonist
- HTR2C (5-hydroxytryptamine receptor 2C): antagonist
- HTR7 (5-hydroxytryptamine receptor 7): antagonist

Compound: methysergide
